Gene list: GOBP_REGULATION_OF_UBIQUITIN_PROTEIN_TRANSFERASE_ACTIVITY
Species: Homo sapiens
Database: MSigDB 2026.2.Hs, GO biological process
Description: regulation of ubiquitin-protein transferase activity
Exact source: GO:0051438

Members (19):
ARRDC3, MAD2L2, FBXO5, UBE2C, BMI1, CDC20, CDC14B, MAGEA2B, UBE2S, RPS2, USP44, DTX3L, MAD2L1, ABL1, ARRDC4, MAGEC2, FZR1, CDKN2A, MAGEA2
